Organism: Homo sapiens
Source: Enrichr library DisGeNET
Set type: genes associated with a disease
Resource: https://www.disgenet.org

Genes (17):
ARF1, ARFGEF2, DCDC2, DCX, DLL1, ERMARD, FLNA, FMR1, HESX1, KIAA0319L, MAP1B, MAP3K4, NEDD4L, PAFAH1B1, PHF10, TMTC3, YWHAE

Gene list: Periventricular Nodular Heterotopia
